Set: ubiquitin-protein transferase activity
Species: Homo sapiens
Database: Harmonizome dataset GO Molecular Function Annotations 2015
Description: Catalysis of the transfer of ubiquitin from one protein to another via the reaction X-Ub + Y --> Y-Ub + X, where both X-Ub and Y-Ub are covalent linkages. (Gene Ontology, GO_0004842)
Link: http://amigo.geneontology.org/amigo/term/GO:0004842
Set type: molecular function

Genes (288):
AKTIP AMFR ANAPC11 ANAPC4 AREL1 ARIH1 ARIH2 ASB2 ASB4 BARD1 BCOR BFAR BIRC2 BIRC3 BIRC5 BIRC6 BIRC7 BIRC8 BRAP BRCA1 BTRC CBL CBLB CBLC CBLL1
CBX8 CDC23 CDC34 CHFR CNOT4 COP1 CUL3 DDB2 DTL DTX3L DZIP3 ERCC8 FANCF FANCL FBXL14 FBXL15 FBXL2 FBXL21P FBXL3 FBXL5 FBXL6 FBXL7 FBXO10 FBXO11 FBXO2
FBXO21 FBXO22 FBXO24 FBXO25 FBXO3 FBXO30 FBXO4 FBXO40 FBXO6 FBXO7 FBXO9 FBXW11 FBXW2 FBXW8 FEM1A FEM1B G2E3 HACE1 HECTD1 HECTD2 HECTD3 HECW1 HECW2 HERC1 HERC2
HERC3 HERC4 HERC5 HERC6 HLTF HUWE1 IRAK1 ITCH KCTD10 KCTD13 KLHL13 KLHL20 KLHL21 KLHL42 KLHL9 LMO7 LNX1 LRSAM1 LTN1 MALT1 MARCHF1 MARCHF2 MARCHF4 MARCHF5 MARCHF6
MARCHF8 MDM2 MGRN1 MIB1 MIB2 MKRN1 MUL1 MYCBP2 MYLIP NAIP NEDD4 NEDD4L NEURL1 NEURL3 NHLRC1 NLRC4 NSMCE1 PAX6 PCGF2 PDZD4 PDZRN3 PDZRN4 PELI1 PELI3 PJA1
PJA2 PPIL2 PRKCQ PRKN PRPF19 RABGEF1 RAG1 RBBP6 RBCK1 RBX1 RC3H1 RC3H2 RCHY1 RFFL RFWD3 RING1 RLIM RNF10 RNF103 RNF11 RNF111 RNF115 RNF121 RNF125 RNF126
RNF128 RNF13 RNF130 RNF135 RNF139 RNF141 RNF144B RNF146 RNF149 RNF151 RNF152 RNF167 RNF168 RNF175 RNF180 RNF181 RNF182 RNF187 RNF2 RNF20 RNF208 RNF213 RNF217 RNF220 RNF25
RNF31 RNF34 RNF38 RNF4 RNF40 RNF41 RNF43 RNF5 RNF6 RNF8 SHPRH SIAH1 SIAH2 SKP1 SKP2 SMURF1 SMURF2 STUB1 SYVN1 TNFAIP1 TNFAIP3 TOPORS TRAF2 TRAF3 TRAF4
TRAF5 TRAF6 TRAF7 TRAIP TRIM11 TRIM13 TRIM17 TRIM2 TRIM21 TRIM23 TRIM24 TRIM27 TRIM28 TRIM3 TRIM32 TRIM33 TRIM36 TRIM37 TRIM5 TRIM56 TRIM62 TRIM63 TRIM68 TRIM69 TRIM71
TRIM9 TRIP12 TSPAN17 TTC3 UBA1 UBA7 UBE2A UBE2B UBE2C UBE2D1 UBE2D2 UBE2D3 UBE2D4 UBE2E1 UBE2E2 UBE2E3 UBE2F UBE2G1 UBE2G2 UBE2H UBE2I UBE2J1 UBE2J2 UBE2K UBE2L3
UBE2L6 UBE2M UBE2N UBE2NL UBE2O UBE2Q2 UBE2QL1 UBE2R2 UBE2S UBE2T UBE2U UBE2V2 UBE2W UBE2Z UBE3A UBE3B UBE3C UBE4A UBE4B UBOX5 UBR1 UBR2 UBR3 UBR4 UBR5
UHRF1 UHRF2 VHL WDSUB1 WWP1 WWP2 XIAP ZER1 ZFP91 ZNRF1 ZNRF2 ZNRF3 ZSWIM2
